Phenotype: Aneurysmal bone cyst
Species: Homo sapiens
Database: Human Phenotype Ontology gene annotations
Description: Radiographic features include a dilated, radiolucent lesion typically located eccentrically within the metaphyseal portion of the bone, with fluid levels visible on magnetic resonance imaging.
Identifier: HP:0012063
Parent terms: is a Bone cyst

Genes with this phenotype in their diseases (1):
- GNAS (GNAS complex locus): McCune-Albright syndrome (ORPHA:562, very rare)
